Organism: Danio rerio
Source: Alliance of Genome Resources disease annotations
Evidence codes: IEA electronic annotation

Associated genes (1):
- vma22 (vacuolar ATPase assembly factor VMA22): implicated via orthology, IEA based on VMA22 (Hsa)

Disease: congenital disorder of glycosylation type IIo
A congenital disorder of glycosylation type II that has material basis in an autosomal recessive mutation of the CCDC115 gene on chromosome 2q21.1.
Identifier: DOID:0070267
Synonyms: carbohydrate deficient glycoprotein syndrome type IIo; CCDC115-CDG; CCDC115-RELATED CONDITION; CDG2O; CDG IIo; CDGIIo
Parent terms: is a congenital disorder of glycosylation type II; is a autosomal recessive disease
